Transcription factor: ZBTB18 (zinc finger and BTB domain containing 18)
Species: Homo sapiens
Database: ChEA3 tissue library, colon
Content: genes co-expressed with the factor in samples of this tissue

Co-expressed genes (300):
CDC42SE1, MSL1, SEMA4D, HLA-A, BCL11B, HLA-E, RNF149, MBP, BTN3A1, EVI2B, HLA-C, PIK3CD, PRKCB, ADAM8, NCF1B, PLCB2, RIPOR2, NCF2, LFNG, FMNL1, S1PR4, ARHGAP30, APBB1IP, FYB1, VSIR,
TRAV41, GPSM3, TRAT1, LYN, LCP1, IKZF1, BTK, SELL, MNDA, CORO1A, MYO1F, ATG16L2, CD40LG, FGR, TLR8, C11orf21, GLT1D1, FGD3, LRRK2, ITGAM, RGS18, GPR27, RASGRP2, TRBV7-9, OSCAR,
ITGAL, STAT5B, ICAM3, MEGF9, TRAV12-1, PTPRC, HCK, NFAM1, TMEM71, EVI2A, SIGLEC5, NCF1C, SSH2, LAPTM5, TBC1D10C, LEF1, P2RY13, FRAT1, ARHGDIB, ABTB1, ARHGAP45, TRBC2, P2RY8, TRAV8-1, SASH3,
FUT7, CXCR1, BTN3A3, HLA-B, CELF2, NADK, ZDHHC18, RP11-1094M14.8, SAP25, FCMR, PLXNC1, CXCR2, CLEC12A, TSPAN32, CERKL, CMTM2, CPPED1, TRBV4-1, BIN2, ITGAX, TRBC1, TRAV14DV4, LCK, RASGRP4, HRH2,
CD37, VNN2, N4BP1, HVCN1, CD53, ADGRE5, MOB3A, AKNA, LTB, TRGC1, RASAL3, FCGR3A, HCLS1, IL6R, CRIP3, STK10, LINGO3, NFE2, TCF7, OLIG1, LILRA1, RP11-564A8.8, TRAV8-4, TRAF3IP3, PSD4,
PSTPIP1, PREX1, TRAV21, RAB37, FPR1, PPM1M, TUBB1, OR52K3P, CCR9, RP4-669L17.8, CYTH4, TTC24, WAS, TNFRSF1B, VAV1, LILRA2, TREML2, ZNF467, AGER, TRAC, ALOX5, PHOSPHO1, KIF21B, ARHGAP9, CARD11,
DENND4B, ATP6V1B2, TXNIP, GCA, SPI1, TNFRSF10C, H3-3A, ARHGEF1, ARHGAP25, C19orf38, DOCK8, TREML1, CX3CR1, CD48, CSK, TBXAS1, DOCK2, ARRB2, RASSF2, LILRB2, HECA, ADGRG3, SLC46A2, ITGB2, EVL,
NME8, PTPRJ, RP11-321E2.5, FOLR3, FAM78A, DPEP2, LILRA6, PTCRA, CLEC4A, CXorf65, CDKN2D, FRAT2, IRF2, KLRF1, SNN, SIGLEC9, JAML, PIK3R5, YPEL3, LILRB3, GZMM, LY6G6F, TRGC2, CSF3R, GIMAP7,
MYO1G, PDE7A, PRAM1, FAM53B, ZNF671, RP4-576H24.2, FCN1, RNF166, NOD2, CLEC2D, XPO6, RPL7AP64, LRRC25, PTAFR, TRBV6-6, RGS14, HK3, STX16-NPEPL1, CLEC12B, MMP25, AGO4, PTPN6, TMSB4X, PNMA3, TRDC,
RP11-330H6.5, NCF1, PIK3IP1, ARMH1, PPBP, ARAP1, IGHD, GP9, SH2D1B, PTGES3P1, TNFAIP2, ALOX12, C16orf54, IPCEF1, TRGV10, RASGRP1, CCR3, PARVG, GRK2, ITM2B, TRAV5, RP11-206L10.2, R3HDM4, SIRPB1, LLNLF-173C4.1,
RP11-229P13.27, FAM157A, JAK3, MLC1, GIMAP1-GIMAP5, LAT2, DOCK11, CD300LB, CFP, ANKRD13A, THEMIS2, LRCH4, SUN2, PLEKHO2, FFAR2, DBNL, NLRP1, RGS19, KLHL14, TMEM121B, SLC25A37, ITGB7, INPP5D, TLR6, IL2RB,
PILRA, WIPF1, CCR7, ALPL, ANKRD13D, MAP3K1, PCP2, ACAP1, FBXO7, TAGAP, SEPTIN6, GSAP, CSF2RB, ADGRE3, PLCH2, CLEC7A, LSP1, NLRC4, HAL, KLF13, LPAR2, VSTM1, S100A9, RASA2, GATA1
